Organism: Arabidopsis thaliana
Source: miEAA, GO Annotations indirect mature

microRNAs (1):
- ath-miR163

microRNA set: response to bacterium (GO:0009617)
